Organism: Mus musculus
Source: Mouse Genome Informatics, Mammalian Phenotype annotations of single-gene genotypes

Genes whose perturbation gives this phenotype (13):
- Myd88 (myeloid differentiation primary response gene 88): Myd88<tm1Aki>/Myd88<tm1Aki> PMID:17626835
- Tcra-J (T cell receptor alpha, joining region): Tcra-J<tm1Tgi>/Tcra-J<tm1Tgi> PMID:12669034
- Hlb413: Hlb413/?
- Tslp (thymic stromal lymphopoietin): Tslp<tm1(KOMP)Vlcg>/Tslp<tm1(KOMP)Vlcg> PMID:22585305
- Tlr4 (toll-like receptor 4): Tlr4<tm1Aki>/Tlr4<tm1Aki> PMID:17626835
- Ptger2 (prostaglandin E receptor 2 (subtype EP2)): Ptger2<tm1Brey>/Ptger2<tm1Brey> PMID:10846038
- Tnfrsf1a (tumor necrosis factor receptor superfamily, member 1a): Tnfrsf1a<tm1Imx>/Tnfrsf1a<tm1Imx> PMID:12370348
- Cd1 (CD1 antigen complex): Cd1<tm1Gru>/Cd1<tm1Gru> PMID:12669034
- Fas (Fas cell surface death receptor): Fas<lpr>/Fas<lpr> PMID:11590380
- Ccr3 (C-C motif chemokine receptor 3): Ccr3<tm1Cge>/Ccr3<tm1Cge> PMID:11877470
- Cxcr2 (C-X-C motif chemokine receptor 2): Cxcr2<tm1Mwm>/Cxcr2<tm1Mwm> PMID:11801688
- Tlr2 (toll-like receptor 2): Tlr2<tm1Aki>/Tlr2<tm1Aki> PMID:17626835
- Stat6 (signal transducer and activator of transcription 6): Stat6<tm1Gru>/Stat6<tm1Gru> PMID:11839568

Further genes annotated to more specific terms (45):
hlb454, Tbx21, C3ar1, Tnfaip6, Stard7, Itga9, Tacr1, Kit, Riox2, Lamp3, Spred1, hlb414, Hlb171, Ccr1, Il10, Aqp5, Ticam1, Card11, Serpinb3a, Il13ra1, Runx3, Il5, Cox4i2, Grk5, Zfp35,
Il33, P2ry14, Ccr2, Exph5, Icam2, Il4, Hc, Hlb173, Sstr4, Ngfr, Ifng, Prkcq, Calca, Il4ra, Il17rb, Gstcd, Ltb4r1, Hlb102, Lpar2, Adora3

Phenotype: abnormal airway responsiveness
anomalous response in bronchial provocation tests
Identifier: MP:0002334
Parent terms: is a abnormal bronchial provocation
Child terms with annotated genes: increased airway responsiveness (24); decreased airway responsiveness (25)
